# zinc ion import into secretory vesicle

Organism: Rattus norvegicus
Source: Gene Ontology annotations
Aspect: biological process
Evidence codes: ISO sequence orthology

The directed import of zinc(2+) from the cytosol, across an organelle membrane, into a secretory vesicle.

Genes annotated directly (1):
- Slc30a2 (solute carrier family 30 member 2): involved in, ISO

Identifier: GO:0140914
Parent terms: is a zinc ion import into organelle
Child terms with annotated genes: zinc ion import into zymogen granule (1)
